Organism: Homo sapiens
Source: DisGeNET, all sources
Class: Neoplastic Process

Score 0.1 to 0.3 (36):
ANGPT1, ANGPT2, BCL2, VPS51, TYMP, EGFR, FGF2, FLT1, HGF, HIF1A, CXCL8, KDR, MMP2, MMP9, MT-CO2, PECAM1, PIK3CA, PIK3CB, PIK3CD, PIK3CG, PTGS2, STAT3, TEK, TGFB1, THBS1,
TM7SF2, TP53, VEGFA, CXCR4, NRP1, SCO2, HPSE, SETD2, ING4, COL18A1, MTCO2P12

Score below 0.1, mostly text-mined (786):
ENG, DLL4, AKT1, PGF, PTEN, CXCL12, RECK, CD34, CHI3L1, CCN2, ERBB2, FN1, IL17A, CCL2, IL24, MIR21, CASP3, IGF1, IL6, PLG, TNF, SEMA3A, COL4A3, EGF, F3,
CXCL1, HSP90AA1, IL1B, ITGAV, MET, VASH2, AQP1, BSG, EPHB2, FGFR1, FOXM1, IFNB1, CXCR2, JAK2, LGALS1, MDM2, MYC, NUCLEOLIN, NOTCH3, SERPINF1, RAC1, RAF1, RPS6KB1, CCL5, SDC1,
PROM1, NDRG1, POSTN, VASH1, EGFL7, CD248, ANTXR1, MIR126, MIR204, ADM, AGER, AGT, AGTR1, ANG, ANPEP, APEX1, KLF5, DCN, EIF4E, EPO, EZH2, HSPA5, IFNG, IL1A, IL10,
ITGAM, LGALS3, MMP14, NELL1, NOTCH1, NTRK1, SERPINE1, PKM, MAPK1, PTK2, PTN, RET, RNASE3, SEMA3F, SPP1, ZEB1, TGFA, TP73, CRISP2, TXN, VWF, FZD4, NRP2, MTA1, IL32,
SEMA4D, NES, LPAR3, ANGPTL4, TUG1, ACKR3, LGR6, ARHGAP24, SPZ1, MRGPRX3, MRGPRX4, GPR151, CLEC14A, OXER1, DDX53, CYP4Z1, PRSS55, GPRC6A, MRGPRX1, MIR17HG, VN1R17P, GPR166P, ACTB, ACVRL1, ADRA1A,
ADRA2B, ADRB2, JAG1, ALDH1A1, APOA1, ARNT, BDNF, BGN, CEACAM1, BRS3, CASP9, RUNX3, CD44, CD68, ADGRE5, CDK6, CREBBP, CSF2, CTNNB1, CTSB, DHCR24, RCAN1, EDN1, EDNRA, EFNA1,
EIF4G1, EPAS1, EPHA1, EPHA3, EPHB4, ETS1, ETV2, FGF13, FGFR3, VEGFD, FOXC2, FOXO3, FLT4, MTOR, GABPA, GH1, GPR4, GPR42, GTF2B, HMGB1, HMOX1, HSPG2, TNC, IGFBP3, CCN1,
IL1RN, IL2, IDO1, CXCL10, ITGA5, ITGB3, KRAS, LEP, MDK, MVD, PPP1R12A, NFE2L2, NGF, NOS3, NRAS, YBX1, OSM, PFKFB3, PKD2, PLAU, PPARG, SRGN, PRKD1, MAPK3, MAPK8,
KDM5A, OPN1LW, REN, ROBO1, S100A4, CXCL5, SLC16A1, SP1, SPARC, SSTR2, SSTR4, STK11, PRDX2, TGFBR2, THBS2, TIMP1, VHL, WNT2, TFPI2, RGS5, SPHK1, LPAR2, AIMP1, PDLIM7, KLF4,
CD163, SLIT2, RASAL2, GAB2, FBLN5, ARL6IP5, CXCR6, CNMD, ESM1, CD93, DKK1, ANGPTL2, BRMS1, EGFL6, NOX1, MCAT, TBK1, CD274, ADGRE2, ANGPT4, ROBO4, EGLN1, TRIT1, BRF2, KDM3A,
PAG1, PCBP4, SOX17, CD276, MTDH, IL17F, CTHRC1, DAB2IP, CYP4Z2P, MALAT1, MIR107, MIR17, MIR30D, MIR34A, MIR93, MIR135B, MIR378A, CCR2, ABR, ACHE, ACVR1B, ADCYAP1R1, PARP1, AFP, AIF1,
ALK, ALOX12, ALOX5, ALOX15, AMELX, ANXA2, ANXA5, ANXA6, FAS, AR, AREG, ARRB1, ATF4, ATM, BAX, BMP2, BNIP3, BRAF, C4BPA, CA2, CAD, CAT, CAV1, RUNX2, RUNX1,
SERPINH1, CCK, CD9, CD36, CD151, CDK4, CDK5, CDKN1A, CDKN2A, CEACAM5, CEBPD, CHGA, CMA1, CCR5, CCR6, COL2A1, COL11A2, KLF6, CRMP1, CRYAB, CSE1L, CSF1, CSF3, VCAN, CTNND1,
CTSL, CYP2C9, DAB2, DECR1, CFD, DMPK, DNMT1, DUSP2, DUSP5, ECE1, ECM1, LPAR1, EFNA2, EFNA3, EFNB2, EGR1, EIF4EBP1, ELF1, ELF4, ELN, EMD, CTTN, ERBB4, ERN1, ESR1,
ETS2, EYA1, F2, F2R, FABP5, PTK2B, EFEMP1, FGF7, FGFR4, FOXD1, FMOD, FOLH1, FOS, FOSB, FPR1, FPR2, FRG1, NR5A1, GCY, GDF2, GJA1, GLI2, GLRX, CCR10, CXCR3,
CXCL2, GRP, H2AX, HDAC1, HDAC2, HDGF, CFH, HIC1, HMGCS2, HMGA1, HOXB9, HRG, HSF1, HSPA1A, HSPA2, HSP90AB1, IARS1, ICAM1, ID1, IDH1, IDH2, IFN1@, IFNAR1, IFNAR2, IGF2,
IGFBP2, IGFBP6, IGFBP7, IL9, ILF3, ILK, ITGA6, IRS1, ITGA9, ITGB5, JUN, JUNB, JUND, KISS1, KIT, KNG1, KIF11, KRT17, L1CAM, LAMA4, LAMA5, RPSA, LCN2, LGALS8, LIFR,
LOXL2, LPA, LTA, TM4SF1, SMAD2, SMAD3, SMAD4, MAS1, MCAM, MCL1, MDM4, MEF2D, MEFV, CXCL9, MKI67, MMP1, MMP7, MMP11, MMP12, ABCC1, MSH3, MT3, MT-CO1, TRIM37, MYB,
MYD88, CEACAM6, NCAM1, DRG1, NFIB, NGFR, NOS1, NOS2, NOTCH2, NOVA2, NPM1, NR4A2, OLR1, OMP, PAEP, PRDX1, SERPINB2, PAK1, PCNA, PDC, PDGFB, PDGFRB, PF4, PGK1, SERPINA4,
SERPINB5, PITX2, PLAT, PLD2, PLRG1, PLXNA1, POMC, POU5F1, PPARA, PPARD, PRKCD, MAP2K7, PRL, PRNP, LGMN, PSG4, PSMD4, PTGER2, PTGFR, PTGS1, PTHLH, PTX3, NECTIN2, PXN, MOK,
RAP2B, RARRES2, RBP3, TRIM27, RPL3, RPS15A, RPS24, RRAS, CLIP1, S100A8, S100A13, CCL20, CCL22, SELE, SLC3A2, SLC22A3, SLIT3, SLPI, SMN1, SMN2, SST, STC1, TACR3, MAP3K7, TAT,
TAFAZZIN, ELOB, TCF3, TEAD1, TEAD4, TFCP2, TFF3, TGFBR1, THBS4, TIMP3, TLR4, CLEC3B, NR2C2, TRAF6, TRPC5, TSHR, TWIST1, TYR, SCGB1A1, UTRN, VEGFC, EZR, VLDLR, WNT5A, YY1,
ZFP36, ZNF24, PCGF2, PTP4A1, PAX8, SEMA3B, DEK, ADAM12, CDK2AP1, SLC7A5, MIA, PIK3R3, LGR5, DENR, TNFSF11, PSMG1, TP63, AKR1C3, NCOA1, EIF3C, EIF3I, TNFSF12, ADAM15, MPDZ, DLK1,
GALR2, IQGAP1, NR1I2, APLN, PER2, TM4SF5, ARTN, ANGPTL1, AIFM1, TMSB10, PTTG1, SOCS6, HAND1, NTN1, GDF15, CXCL14, BCAR1, KLK4, IKBKE, RIPOR2, ZEB2, SRA1, HDAC6, ABCB6, DNM1L,
EDIL3, RAD50, PSME3, CALCRL, RAMP2, NET1, SPAG11B, RAPGEF3, YAP1, FST, PROCR, ST6GALNAC2, TXNIP, IGF2BP3, SMR3B, LYVE1, RALBP1, EHD1, RCAN3, PTP4A3, RASSF1, WIF1, ZHX2, KLRK1, MMRN1,
TPX2, PLXND1, STAB1, HEY1, DAPK2, FJX1, ADGRA2, GLCE, PPP1R16B, PRPF31, NOC2L, FBXO22, AGO1, GREM1, DKK3, DKK2, IL37, IL17B, GIT1, MCTS1, POLR1H, SMARCAL1, IL20, IL22, F11R,
FOXP3, PLCE1, VTA1, PIAS4, EMCN, TMEM8B, SIX4, ADA2, P4HTM, XAF1, BCAS3, PINX1, EPN3, AGGF1, IMP3, LAPTM4B, MEG3, CCDC88A, SUSD2, EIF5A2, TMPRSS4, SUCNR1, PAK6, CHPT1, ADAMTS9,
AKR1B10, DANCR, NLGN2, SEMA6A, USP28, SCUBE2, TRIB3, SUGP1, CXCL16, OPRPN, HIVEP3, ACE2, NTN4, TRPV4, PROK2, PIEZO2, PBLD, GOLPH3, ADGRL4, DCLRE1C, STK33, CARD14, BHLHE41, SLC52A2, MCPH1,
SNIP1, MMRN2, ADM2, DHDDS, PANK2, SEMA6D, PDGFD, TRIM11, NECTIN4, ELOF1, KISS1R, IL38, COX4I2, UBASH3B, DCLK3, TSR2, IL33, CCDC34, PLXNA4, DNER, EGLN3, C1QTNF6, LRG1, GPR119, PWAR1,
LTO1, SEMA3D, RICTOR, ANKS4B, CXCL17, MACC1, TBPL2, MIRLET7B, MIR130A, MIR143, MIR145, MIR146A, MIR148A, MIR190A, MIR192, MIR195, MIR19B1, MIR20A, MIR206, MIR210, MIR214, MIR221, MIR296, MIR299, MIR29B1,
MIR29B2, MIR302A, MIR98, TNFSF12-TNFSF13, MIR323A, MIR196B, MIR382, HNP1, MIR451A, MIR410, MIR494, MIR495, MIR497, MIR519C, MIR503, MIR506, ECSCR, POU5F1P3, CRNDE, POU5F1P4, SPAG11A, MIR542, MIR590, MIR612, MIR613,
MIR622, MIR638, CEMP1, MIR885, MIR874, CD24, TSPOAP1-AS1, TMX2-CTNND1, KLRC4-KLRK1, MIR4530, MIR6868

Disease: Tumor Angiogenesis
UMLS: C1519670
